Organism: Rattus norvegicus
Source: Gene Ontology annotations
Aspect: biological process
Evidence codes: ISO sequence orthology

Genes annotated directly (1):
- Pomc (proopiomelanocortin): involved in, ISO

GO term: cortisol secretion
The regulated release of cortisol, a steroid hormone that in humans is the major circulating hormone of the cortex, or outer layer, of the adrenal gland.
Identifier: GO:0043400
Synonyms: hydrocortisone secretion
Parent terms: is a organic hydroxy compound transport; is a glucocorticoid secretion
